Relations of Homo sapiens SSX9P in curated interaction databases, through Pathway Commons

SSX9P interacts with HNRNPDL (IntAct/BioGRID) [PMID 30021884].